GO term: positive regulation of intracellular mRNA localization
Species: Canis lupus familiaris
Database: Gene Ontology annotations
Description: Any process that activates or increases the frequency, rate or extent of intracellular mRNA localization.
Identifier: GO:1904582
Synonyms: positive regulation of establishment and maintenance of intracellular RNA localization; positive regulation of intracellular mRNA localisation; positive regulation of mRNA localization, intracellular; up regulation of establishment and maintenance of intracellular RNA localization; up regulation of intracellular mRNA localisation; up regulation of intracellular mRNA localization
Parent terms: is a positive regulation of biological process; is a regulation of intracellular mRNA localization
Regulates: positively regulates intracellular mRNA localization
Aspect: biological process
Evidence codes: IEA electronic annotation

Genes annotated directly (2):
- ZFP36 (ZFP36 ring finger protein): involved in, IEA
- ZFP36L1 (ZFP36 ring finger protein like 1): involved in, IEA
